Organism: Saccharomyces cerevisiae S288C
Source: Gene Ontology annotations
Aspect: molecular function
Evidence codes: IBA biological aspect of ancestor; IDA direct assay; IEA electronic annotation; IMP mutant phenotype; IPI physical interaction

Genes annotated directly (182):
- UTP6: enables, IPI with UTP6 PMID:18725399; IPI with UTP6 PMID:20884785; IPI with UTP6 PMID:29054886
- CIC1: enables, IPI with CIC1 PMID:11500370; IPI with CIC1 PMID:18467557
- KEL1: enables, IPI with KEL1 PMID:11087867; IPI with KEL1 PMID:18467557; IPI with KEL1 PMID:31454312
- DNM1: enables, IDA (has input DNM1) PMID:16186251; IPI with DNM1 PMID:18467557; IPI with DNM1 PMID:18719252; IPI with DNM1 PMID:21170049; 1 more
- VPS75 (Vps75p): enables, IPI with VPS75 PMID:18723682; IPI with VPS75 PMID:19172748; IPI with VPS75 PMID:19172749; IPI with VPS75 PMID:21179020
- VPS24: enables, IPI with VPS24 PMID:18467557; IPI with VPS24 PMID:18786397
- PST2: enables, IPI with PST2 PMID:10688190; IPI with PST2 PMID:18467557; IPI with PST2 PMID:18719252; IPI with PST2 PMID:31454312
- RED1: enables, IPI with RED1 PMID:19959993; IPI with RED1 PMID:20534433
- SMC3: enables, IPI with SMC3 PMID:11087867; IPI with SMC3 PMID:11983169
- SPC24: enables, IPI with SPC24 PMID:11087867; IPI with SPC24 PMID:11179222; IPI with SPC24 PMID:21179020
- SLM4: enables, IPI with SLM4 PMID:23123112
- TOP2: enables, IPI with TOP2 PMID:18097402; IPI with TOP2 PMID:20485342; IPI with TOP2 PMID:23022727; IPI with TOP2 PMID:8538787
- IMD3: enables, IPI with IMD3 PMID:18467557; IPI with IMD3 PMID:18719252; IPI with IMD3 PMID:31454312
- REP1: enables, IPI with UniProtKB:P03871 PMID:9393716
- HCA4: enables, IPI with HCA4 PMID:29054886
- GCN4 (amino acid starvation-responsive transcription factor GCN4): enables, IPI with GCN4 PMID:16402857; IPI with GCN4 PMID:16472744; IPI with GCN4 PMID:16844784; IPI with GCN4 PMID:21045134; 5 more
- RTT106: enables, IPI with RTT106 PMID:21179020; IPI with RTT106 PMID:22307274
- NUP53: enables, IPI with NUP53 PMID:21784248; IPI with NUP53 PMID:28183979; IPI with NUP53 PMID:31454312
- HSP26: enables, IPI with HSP26 PMID:16843901; IPI with HSP26 PMID:18719252
- SYP1: enables, IPI with SYP1 PMID:18467557; IPI with SYP1 PMID:19713939
- TPS3: enables, IPI with TPS3 PMID:18467557; IPI with TPS3 PMID:31454312; IPI with TPS3 PMID:9194697
- SAE2: enables, IPI with SAE2 PMID:10688190; IPI with SAE2 PMID:24344201
- RNR1: enables, IPI with RNR1 PMID:16537479; IPI with RNR1 PMID:16537480; IPI with RNR1 PMID:17277086; IPI with RNR1 PMID:21336276; 1 more
- TIM50 (protein translocase subunit TIM50): enables, IPI with TIM50 PMID:23403928; IPI with TIM50 PMID:24462684
- ALG13: enables, IPI with ALG13 (occurs in endoplasmic reticulum) PMID:16100110; IPI with ALG13 (occurs in endoplasmic reticulum) PMID:18547528
- NUP57: enables, IPI with NUP57 PMID:17418788; IPI with NUP57 PMID:18467557
- YOS9: enables, IPI with YOS9 PMID:22262864
- YIP4: enables, IPI with YIP4 PMID:11943201
- NUP84: enables, IPI with NUP84 PMID:19805193
- TAF9: enables, IPI with TAF9 PMID:12138208; IPI with TAF9 PMID:21734642
- SNF7: enables, IPI with SNF7 (occurs in membrane) PMID:18467557; IPI with SNF7 (occurs in membrane) PMID:18786397; IPI with SNF7 (occurs in membrane) PMID:19135892; IPI with SNF7 (occurs in membrane) PMID:23063125
- VPS4: enables, IDA PMID:16193069; IPI with VPS4 PMID:19278657
- EFT2: enables, IPI with UniProtKB:P32324 PMID:31454312; IPI with UniProtKB:P32324 PMID:37968396
- FUS3: enables, IPI with FUS3 PMID:15020407; IPI with FUS3 PMID:23953117
- SRV2: enables, IPI with SRV2 PMID:10688190; IPI with SRV2 PMID:18467557; IPI with SRV2 PMID:26458246
- BNI1: enables, IPI with BNI1 PMID:15020407
- PRP19 (E3 ubiquitin-protein ligase PRP19): enables, IPI with PRP19 PMID:20462492; IPI with PRP19 PMID:21386897
- PAC1: enables, IPI with PAC1 PMID:18719252; IPI with PAC1 PMID:22939623
- SAS10: enables, IPI with SAS10 PMID:20884785; IPI with SAS10 PMID:29054886
- AAC3: enables, IPI with AAC3 PMID:20152151
- SGT2: enables, IPI with SGT2 PMID:18719252; IPI with SGT2 PMID:23297211
- SEI1: enables, IPI with SEI1 PMID:24434579
- DOP1: enables, IPI with DOP1 PMID:20477991
- MAK21: enables, IPI with MAK21 PMID:25877921; IPI with MAK21 PMID:31454312
- NUP49: enables, IPI with NUP49 PMID:18467557; IPI with NUP49 PMID:23238392
- DHR2 (RNA helicase): enables, IPI with DHR2 PMID:29054886
- REP2: enables, IPI with UniProtKB:P03872 PMID:9393716
- NUP116 (FG-nucleoporin NUP116): enables, IPI with NUP116 PMID:17418788
- USA1: enables, IPI with USA1 PMID:18719252; IPI with USA1 PMID:21074049
- ARD1: enables, IPI with ARD1 PMID:1600941
- URA7 (CTP synthase URA7): enables, IBA
- PEX30: enables, IPI with PEX30 PMID:18467557; IPI with PEX30 PMID:31454312
- SUP35: enables, IPI with SUP35 PMID:17767153; IPI with SUP35 PMID:19114662; IPI with SUP35 PMID:19706519; IPI with SUP35 PMID:21423194; 1 more
- TVP15: enables, IPI with TVP15 PMID:11283351; IPI with TVP15 PMID:18467557; IPI with TVP15 PMID:18719252
- RGD1: enables, IPI with RGD1 PMID:25620000
- EBP2: enables, IPI with EBP2 PMID:21822217; IPI with EBP2 PMID:25877921
- DUG2: enables, IPI with DUG2 PMID:22277648
- HAS1: enables, IPI with HAS1 PMID:25877921
- MVP1 (Mvp1p): enables, IPI with MVP1 PMID:18719252; IPI with MVP1 PMID:32198400
- ELP6: enables, IPI with ELP6 PMID:22343726; IPI with ELP6 PMID:22556426
- SER33: enables, IPI with SER33 PMID:10688190; IPI with SER33 PMID:18719252; IPI with SER33 PMID:31454312
- RPT3: enables, IPI with RPT3 PMID:10688190; IPI with RPT3 PMID:11595789; IPI with RPT3 PMID:11742986
- CIT2: enables, IPI with CIT2 PMID:10688190; IPI with CIT2 PMID:18467557; IPI with CIT2 PMID:31454312
- APE1: enables, IPI with APE1 PMID:10688190; IPI with APE1 PMID:18719252; IPI with APE1 PMID:19343713
- CDC11: enables, IPI with CDC11 PMID:18467557; IPI with CDC11 PMID:18550837
- DBP10: enables, IPI with DBP10 PMID:25877921
- HRD1: enables, IPI with HRD1 PMID:21074049; IPI with HRD1 PMID:25215493
- CDC48: enables, IPI with CDC48 PMID:25215493; IPI with CDC48 PMID:37968396
- HDA1: enables, IPI with HDA1 PMID:11287668; IPI with HDA1 PMID:18719252; IPI with HDA1 PMID:21179020
- RVS167: enables, IPI with RVS167 PMID:10388809; IPI with RVS167 PMID:10688190; IPI with RVS167 PMID:18467557
- HRR25 (serine/threonine protein kinase HRR25): enables, IPI with HRR25 PMID:19013276
- SIN3: enables, IPI with SIN3 PMID:11454208; IPI with SIN3 PMID:21179020
- SWI4: enables, IPI with SWI4 PMID:10490612; IPI with SWI4 PMID:21179020
- BRE5: enables, IPI with BRE5 PMID:18467557; IPI with BRE5 PMID:20508643; IPI with BRE5 PMID:21179020
- BRE1: enables, IPI with BRE1 PMID:11087867; IPI with BRE1 PMID:19410543; IPI with BRE1 PMID:19531475; IPI with BRE1 PMID:21179020
- COG5: enables, IPI with COG5 PMID:15932880
- NAP1: enables, IPI with NAP1 PMID:16432217; IPI with NAP1 PMID:18467557; IPI with NAP1 PMID:18719252; IPI with NAP1 PMID:21179020
- PDR16: enables, IPI with PDR16 PMID:23603387
- POL30: enables, IPI with POL30 (occurs in PCNA complex) PMID:11545742; IPI with POL30 (occurs in PCNA complex) PMID:16476998; IPI with POL30 (occurs in PCNA complex) PMID:20305653; IPI with POL30 (occurs in PCNA complex) PMID:20967232; 2 more
- PDR5: enables, IPI with PDR5 PMID:18467557; IPI with PDR5 PMID:23831759; IPI with PDR5 PMID:31454312
- TYC1: enables, IDA (part of protein polymerization; occurs in microtubule cytoskeleton) PMID:42353152
- HOF1: enables, IPI with HOF1 PMID:11260524; IPI with HOF1 PMID:25620000
- PRT1 (translation initiation factor eIF3 core subunit b): enables, IPI with PRT1 PMID:25171412; IPI with PRT1 PMID:31454312
- MDY2: enables, IPI with MDY2 PMID:20554915; IPI with MDY2 PMID:23297211
- TAF12: enables, IPI with TAF12 PMID:12138208; IPI with TAF12 PMID:21734642
- SMT3: enables, IPI with SMT3 PMID:11283351; IPI with SMT3 PMID:18719252; IPI with SMT3 PMID:19959993
- DPL1: enables, IPI with DPL1 PMID:20696404
- RAD51: enables, IPI with RAD51 PMID:18467557; IPI with RAD51 PMID:21738226; IPI with RAD51 PMID:23624404; IEA
- MET30: enables, IPI with MET30 PMID:14660673
- SIS2: enables, IPI with SIS2 PMID:18467557; IPI with SIS2 PMID:26514574; IPI with SIS2 PMID:31454312
- ERV41: enables, IPI with ERV41 PMID:18467557; IPI with ERV41 PMID:28183979; IPI with ERV41 PMID:31454312
- CEP3: enables, IPI with CEP3 PMID:17997968
- PHO89: enables, IPI with PHO89 PMID:23216645
- DPP1 (bifunctional diacylglycerol diphosphate phosphatase/phosphatidate phosphatase): enables, IPI with DPP1 PMID:18467557; IPI with DPP1 PMID:18719252; IPI with DPP1 PMID:31454312
- CBK1: enables, IPI with CBK1 PMID:12972564
- NPL3: enables, IPI with NPL3 PMID:23348965; IPI with NPL3 PMID:31454312
- SHE4: enables, IPI with SHE4 PMID:21115842
- DAM1: enables, IPI with DAM1 (occurs in kinetochore) PMID:12925767
- ACT1: enables, IPI with ACT1 PMID:18719252; IPI with ACT1 PMID:19015515; IPI with ACT1 PMID:23027950; IPI with ACT1 PMID:7719850
- PMT4 (dolichyl-phosphate-mannose-protein mannosyltransferase): enables, IPI with PMT4 PMID:12551906
- ATG38: enables, IPI with ATG38 PMID:24165940
- APC1: enables, IPI with APC1 PMID:21186364
- YFH1: enables, IPI with YFH1 PMID:17027502
- THG1: enables, IPI with THG1 PMID:10688190; IPI with THG1 PMID:14690591; IPI with THG1 PMID:18719252
- DUG1: enables, IPI with DUG1 PMID:22277648; IPI with DUG1 PMID:31454312
- NMA1: enables, IPI with NMA1 PMID:10688190; IPI with NMA1 PMID:18467557; IPI with NMA1 PMID:18719252; IPI with NMA1 PMID:31454312
- RNQ1: enables, IPI with RNQ1 PMID:18480252; IPI with RNQ1 PMID:18719252; IPI with RNQ1 PMID:19706519
- NDC80: enables, IPI with NDC80 PMID:11087867
- ACC1: enables, IPI with ACC1 PMID:26458104; IPI with ACC1 PMID:31454312
- CDD1: enables, IPI with CDD1 PMID:10688190; IPI with CDD1 PMID:18467557; IPI with CDD1 PMID:18719252; IPI with CDD1 PMID:23267104; 1 more
- GSY2: enables, IPI with GSY2 PMID:18467557; IPI with GSY2 PMID:20876143; IPI with GSY2 PMID:31454312
- CDC13: enables, IPI with CDC13 PMID:23177925
- SPC29: enables, IPI with SPC29 PMID:10654940; IPI with SPC29 PMID:11087867; IPI with SPC29 PMID:18719252
- IKI1: enables, IPI with IKI1 PMID:18467557; IPI with IKI1 PMID:22343726
- ATG7: enables, IPI with ATG7 PMID:12965207; IPI with ATG7 PMID:22056771
- HSP104: enables, IPI with HSP104 PMID:20404203; IPI with HSP104 PMID:21474779; IEA
- HHF2: enables, IPI with UniProtKB:P02309 PMID:18467557; IPI with UniProtKB:P02309 PMID:21179020; IPI with UniProtKB:P02309 PMID:37968396
- FLO11 (Flo11p): enables, IPI with FLO11 PMID:25960408
- GAL4: enables, IPI with GAL4 PMID:18611375
- SEC2: enables, IPI with SEC2 PMID:11087867; IPI with SEC2 PMID:17292842
- MET4: enables, IPI with MET4 PMID:11087867; IPI with MET4 PMID:23661758
- HTZ1: enables, IPI with HTZ1 PMID:21111233; IPI with HTZ1 PMID:21179020
- SLM1: enables, IPI with SLM1 PMID:18467557; IPI with SLM1 PMID:18719252; IPI with SLM1 PMID:22307609; IPI with SLM1 PMID:31454312
- BUB1: enables, IPI with BUB1 PMID:19141287
- IVY1: enables, IPI with IVY1 PMID:12553664
- SLA1: enables, IPI with SLA1 PMID:12388763; IPI with SLA1 PMID:18467557; IPI with SLA1 PMID:20150898; IEA
- EFT1: enables, IPI with UniProtKB:P32324 PMID:31454312; IPI with UniProtKB:P32324 PMID:37968396
- VHS3: enables, IPI with VHS3 PMID:26514574; IPI with VHS3 PMID:31454312
- ELP4: enables, IPI with ELP4 PMID:18467557; IPI with ELP4 PMID:22343726
- TAF6: enables, IPI with TAF6 PMID:12138208; IPI with TAF6 PMID:21734642
- VAC8: enables, IPI with VAC8 PMID:28533415
- MLC1: enables, IPI with MLC1 PMID:11082046; IPI with MLC1 PMID:18719252
- CSM1: enables, IPI with CSM1 PMID:18719252; IPI with CSM1 PMID:20723757
- ATG16: enables, IPI with ATG16 PMID:10406794; IPI with ATG16 PMID:18719252
- SRP102 (Signal recognition particle receptor subunit beta): enables, IPI with SRP102 PMID:16627619
- BUG1: enables, IPI with BUG1 (occurs in cis-Golgi network) PMID:11087867; IPI with BUG1 (occurs in cis-Golgi network) PMID:17261844
- STE11: enables, IPI with STE11 PMID:7851759; IPI with STE11 PMID:8062390; IPI with STE11 PMID:8670882
- ERG6: enables, IPI with ERG6 PMID:16300994; IPI with ERG6 PMID:18719252; IPI with ERG6 PMID:31454312
- OLI1: enables, IPI with OLI1 PMID:22504883; IPI with OLI1 PMID:22869738
- HHF1 (histone H4): enables, IPI with UniProtKB:P02309 PMID:18467557; IPI with UniProtKB:P02309 PMID:21179020; IPI with UniProtKB:P02309 PMID:37968396
- GTR1: enables, IPI with GTR1 PMID:10688190; IPI with GTR1 PMID:18467557; IPI with GTR1 PMID:28183979; IPI with GTR1 PMID:31454312
- URA8: enables, IBA
- MPP10: enables, IPI with MPP10 PMID:29054886
- MYO5: enables, IPI with MYO5 PMID:11743162; IPI with MYO5 PMID:18467557; IPI with MYO5 PMID:19841731; IPI with MYO5 PMID:20647997; 1 more
- TAF5: enables, IPI with TAF5 PMID:12138208; IPI with TAF5 PMID:21734642
- SMC1: enables, IPI with SMC1 PMID:11087867
- LSB3: enables, IPI with LSB3 PMID:11805837; IPI with LSB3 PMID:18467557; IPI with LSB3 PMID:31454312
- BCY1: enables, IPI with BCY1 PMID:16683188; IPI with BCY1 PMID:18467557; IPI with BCY1 PMID:18719252
- RGA2: enables, IPI with RGA2 PMID:11087867; IPI with RGA2 PMID:18467557; IPI with RGA2 PMID:31454312
- SEC53: enables, IDA PMID:3288631
- PRO3: enables, IPI with PRO3 PMID:10688190; IPI with PRO3 PMID:18467557; IPI with PRO3 PMID:18719252
- LOC1: enables, IPI with LOC1 PMID:25877921
- HPA2: enables, IPI with HPA2 PMID:10600387; IPI with HPA2 PMID:18719252
- DCS1: enables, IPI with DCS1 PMID:16963086; IPI with DCS1 PMID:26258763; IPI with DCS1 PMID:31454312
- CDC7: enables, IPI with CDC7 PMID:9790600
- CTF4: enables, IPI with CTF4 PMID:21179020; IPI with CTF4 PMID:24805245
- HIR1: enables, IPI with HIR1 PMID:21179020; IPI with HIR1 PMID:9001207; IPI with HIR1 PMID:9504914
- UBA4: enables, IPI with UBA4 PMID:10688190; IPI with UBA4 PMID:18719252; IPI with UBA4 PMID:19145231
- NOP4: enables, IPI with NOP4 PMID:25877921
- CDC31: enables, IPI with CDC31 PMID:15311284
- EMG1: enables, IPI with EMG1 PMID:18063569; IPI with EMG1 PMID:20972225
- GET3: enables, IPI with GET3 PMID:16260785; IPI with GET3 PMID:19675567; IPI with GET3 PMID:19706470; IPI with GET3 PMID:22124326; 2 more
- IRE1: enables, IPI with IRE1 PMID:18191223; IPI with IRE1 PMID:19079236; IPI with IRE1 PMID:20625545
- SNF1: enables, IPI with SNF1 PMID:16531232; IPI with SNF1 PMID:19474788
- TAF10 (Taf10p): enables, IPI with TAF10 PMID:12138208; IPI with TAF10 PMID:12582245
- HMT1: enables, IPI with HMT1 PMID:22997150; IPI with HMT1 PMID:23706744
- SIR3: enables, IPI with SIR3 PMID:16717101; IPI with SIR3 PMID:21179020; IPI with SIR3 PMID:23299941
- HSP82: enables, IPI with HSP82 PMID:16625188; IPI with HSP82 PMID:18268103; IPI with HSP82 PMID:19696785; IPI with HSP82 PMID:20736353; 3 more
- SNF4: enables, IPI with SNF4 PMID:17223533
- REC107: enables, IPI with REC107 PMID:14992724; IPI with REC107 PMID:16814718
- NUP120: enables, IPI with NUP120 PMID:27194810
- CAB3: enables, IPI with CAB3 PMID:23789928
- BRR2 (ATP-dependent RNA helicase BRR2): enables, IPI with BRR2 PMID:19525970
- ORM2: enables, IPI with ORM2 PMID:18467557; IPI with ORM2 PMID:20182505; IPI with ORM2 PMID:28183979; IPI with ORM2 PMID:31454312
- FUN30 (DNA-dependent ATPase FUN30): enables, IPI with FUN30 PMID:20075079
- ADH1: enables, IPI with ADH1 PMID:19343713; IPI with ADH1 PMID:23850452
- VAC14: enables, IPI with VAC14 PMID:12062051; IPI with VAC14 PMID:18719252; IPI with VAC14 PMID:19037259
- IKI3: enables, IPI with IKI3 PMID:22343726
- DNF1: enables, IPI with DNF1 PMID:18467557; IPI with DNF1 PMID:31454312
- TSA1: enables, IMP (part of protein polymerization; happens during cellular response to heat; happens during cellular response to hydroperoxide) PMID:15163410
- GAL80: enables, IPI with GAL80 PMID:18467557; IPI with GAL80 PMID:23858060
- NDI1: enables, IPI with NDI1 PMID:22949654; IPI with NDI1 PMID:23086143

Further genes annotated to more specific terms (15):
DCS2, DSK2, GCN2, GPD1, GPD2, GSH2, HEM13, HIF1, IMH1, MGE1, NUD1, TBF1, TPM2, URM1, YEN1

GO term: identical protein binding
Binding to an identical protein or proteins.
Identifier: GO:0042802
Synonyms: isoform-specific homophilic binding
Parent terms: is a protein binding
Child terms with annotated genes: protein homodimerization activity (20)
